endochondral bone growth (GO:0003416)
Mus musculus, miEAA, GO Annotations indirect mature

microRNAs (31):
mmu-miR-466m-5p mmu-miR-466j mmu-miR-466n-5p mmu-miR-99b-5p mmu-miR-362-3p mmu-miR-466d-5p mmu-miR-684 mmu-miR-100-5p mmu-miR-669m-5p mmu-miR-466i-3p mmu-miR-181a-5p mmu-miR-466l-5p mmu-miR-714 mmu-miR-15a-5p mmu-miR-882 mmu-miR-185-5p mmu-miR-181c-5p mmu-miR-329-3p mmu-miR-203-3p mmu-miR-99a-5p mmu-miR-3473a mmu-miR-466i-5p mmu-miR-466h-5p mmu-miR-712-5p mmu-miR-692
mmu-miR-875-3p mmu-miR-181b-5p mmu-miR-181d-5p mmu-miR-615-5p mmu-miR-466k mmu-miR-741-3p
